# RFX5 (regulatory factor X5)

Organism: Homo sapiens
Source: ChEA3 tissue library, muscle
Content: genes co-expressed with the factor in samples of this tissue

Co-expressed genes (300):
CMTR1, KDM4A, MLEC, NUS1P2, HLTF, TRIM17, DEPDC1, KLHL12, GLUD1, EIF2S3, MCM3, MAZ, AC004381.6, ZNF211, HAUS4, KDM1A, SMPDL3B, HMMR, CENPH, GAPDHS, LAP3, AGBL5, TTK, RMI2, FBXL19,
ADAR, DNAJC9, GSR, CCNF, HDGF, PRC1, NUP133, GOLM1, TRIM5, DTNB, SORD, MASTL, CSTF2, SMIM10L2A, DLGAP5, CDK2, POLD1, ULK4P3, XRCC6, CD2BP2, MTA2, DHFR, LARS2, RECQL4, THOC3,
TIMELESS, IFIT1, NIPSNAP1, EPSTI1, MCM2, LMNB1, IFT70A, GALNT11, RRM1, CPSF1P1, NONO, KIF2C, BUB1, ETNK2, OASL, POGK, SENP3, KIF20A, CENPU, ELP1, DUS2, CTD-2116N17.1, ISG15, FANCI, CCNB1,
NUSAP1, IFIT3, SUV39H1, HERC5, RP11-423H2.1, TCF20, MSH2, MCM4, LIG1, BIRC5, HERC6, TOP2A, SET, CDC25C, MCM5, HMGN4, CENPN, BRCA2, USP18, PRMT5, IFIT2, RIGI, CENPE, CXCL11, ZWINT,
ZNF629, RBBP7, TDRD7, NUP62CL, COCH, ZBED10P, NCAPG, HDAC3, GGH, IL4I1, ATP6V0E2, AHCY, HAUS5, HNRNPK, TAP1, LIN9, NUF2, OAS2, IQGAP3, KIF14, PRPF31, NUCKS1, DNA2, IFNB1, ENHO,
WDHD1, DNAAF19, ASPM, IFI6, SAE1, CDK1, IFIT5, NEIL3, OAS1, MTMR4, IFT70B, PTTG1, SPAG5, BUB1B, ZNF512, C6orf47, HASPIN, LSM4, KIF20B, PRMT6, PAGR1, ZNF286A, TAOK2, KIF11, SF3B3,
RPN1, DONSON, GINS2, IFIH1, PLEKHO1, FAM169A, TEDC2, EME1, IMPA1, TBC1D26, GINS1, OAS3, RAC3, ZNF322, ANXA6, MSH6, AURKA, SAMD9, IFITM1, CIT, HNRNPC, ANO4, ZNF664, PARP9, CTNNB1,
OBI1, STRIP1, RBBP4, DSN1, NCAPH, CDC7, SGO1, MYF5, CDC25A, FAM187A, PLAAT2, API5, KIF4A, LRRC40, IPO9, RP11-383F6.1, PMAIP1, GLE1, HNRNPLP1, PHF6, BLM, TPX2, IFI44L, CENPF, PPP5C,
RCC2, CALM3, DTL, TROAP, PODXL2, AAMP, AC241585.1, DARS2, TMPO, ECT2, DCLRE1A, MAD2L1, CHTF18, EXO1, SALL2, WDR77, USH1G, EHMT2, RP11-673C5.1, GOLGA2P7, CCNA2, HMGN1, CD101, RNF40, RUMY3,
NDC1, RUMY2, SRSF1, USP5, SMIM10L2B, MOV10, HNRNPH2, E2F1, ACBD6, NUP205, IFI44, MELK, TRIM21, ODF2, EWSR1, HDAC1, TMEM123, CCNB2, RSAD2, SIKE1, ZBTB32, PBK, ZNF607, RAD51AP1, DIPK1B,
AC092835.2, NEMP1, PHB1, NSD2, CDC45, SCML2, MX1, PARP1, SLC39A8, PLK4, RBM10, ANP32E, LRRC45, PLAC1, ZFP90, POLQ, SLC18B1, CCSAP, CHAF1A, FANCA, C14orf93, PARP14, HMGB3, NCAPD2, NDC80,
ANLN, NEK2, DCST1, CHD4, LRRC61, AASDHPPT, NUP210, RP11-15H20.8, CERS6, SMARCA5, INCENP, RIMS4, GBP1, LMNB2, ERLEC1P1, CKAP5, NCAPD3, PA2G4, CPS1, FMR1, SLC25A10, MCM7, TRUB1, CXCL10, DHX9
